Organism: Homo sapiens
Source: MSigDB 2026.2.Hs, GO biological process

Members (207):
FXR1, FXR2, ROBO1, TTBK1, GRID2, LRRC4C, POU4F2, TNFRSF1B, EEF2K, LRP8, MYRF, ZNF488, SKIL, TGM2, CXCL12, SLITRK4, HAP1, ANKRD27, NUMB, RELN, NEURL1, PLXND1, SERPINE2, SLC7A5, SOX10,
IL6, SOX11, TGFB1, CDH2, VIM, PRMT5, CUL7, CAPRIN2, ANAPC2, STAU2, GDI1, PARP6, TBC1D24, MEGF8, PAK1, SHOX2, GFAP, MAG, MIR221, RASSF10, BCL11A, TWF2, MIR142, FBXW8, EPHA4,
CDKL5, PTPRZ1, PAFAH1B1, IFNG, SEMA5A, CUX1, MAP3K13, GHRL, LIG4, SERPINF1, QKI, CHODL, TRPC5, MACF1, BMP2, EPHB1, SRPX2, TRPV2, SLITRK2, EFNA5, ADNP, PRKCH, RUFY3, FZD3, SEMA7A,
IL1RAPL1, CX3CR1, NTN1, SMARCD3, METRN, DRD2, BAIAP2, HES1, PPP1CC, DLG5, GPRASP3, E2F1, ROBO3, CDKL3, GRM5, AMIGO1, MIR125B1, NPTN, NLGN3, DLG4, CXCR4, SOX8, NUMBL, SHTN1, ID2,
MAP1B, PRKCA, ISLR, BIN1, SEMA4A, PRKCI, CUX2, PTPRD, BDNF, PLXNB1, TNF, CAMK2B, KHDC3L, KDM1A, NLGN2, SS18L1, LYN, ST8SIA2, ARMCX5-GPRASP2, SMURF1, TRIM32, PLXNB3, CX3CL1, EPHB2, VSTM5,
NLGN1, ZNF365, CLSTN1, GOLGA4, DICER1, IL34, DSCAM, OXT, NOTCH1, BMPR2, ADCY10, SLITRK5, SLC30A1, RGS14, L1CAM, RAB21, ROBO2, MAP6, VEGFA, IL1B, SEMA4D, KIT, MYB, LTA, OPRM1,
SPINT1, ZFYVE27, SNW1, PTN, EPHB3, FMR1, DCT, THBS2, NRDC, GPER1, SPEN, PLXNB2, TSPO, CAPRIN1, MAPRE3, SLITRK1, PLAG1, SLIT2, SLITRK6, NRP1, PLXNC1, WDR62, SHANK3, CLSTN3, SLITRK3,
DBN1, TRAK1, JUP, WNT7A, ISLR2, LRP2, AGRN, NRXN1, CLCF1, TENM4, CTNNB1, ZNF335, MAPT, FZD4, CLSTN2, WNT2, NAP1L1, DISC1, NTRK2, LIMK1, MME, CLCN2, IL1RAP, OBSL1, DAG1,
SYNDIG1, MIR222, IQSEC2, DHX36, EGR2, LRRC4B, MDK

Gene set: GOBP_POSITIVE_REGULATION_OF_NERVOUS_SYSTEM_DEVELOPMENT
positive regulation of nervous system development
Exact source: GO:0051962
